Organism: Homo sapiens
Source: miEAA, miRTarBase mature

microRNAs (1):
hsa-miR-335-5p

microRNA set: PLTP
